GO term: microsatellite binding
Species: Aspergillus nidulans FGSC A4
Database: Gene Ontology annotations
Description: Binding to a microsatellite, a repeat_region in DNA containing repeat units (2 to 4 base pairs) that is repeated multiple times in tandem.
Identifier: GO:0035939
Synonyms: microsatellite DNA binding; variable number tandem repeat binding; VNTR binding
Parent terms: is a satellite DNA binding
Aspect: molecular function
Evidence codes: IEA electronic annotation

Genes annotated directly (1):
- ANIA_02847 (translin): enables, IEA
